Disease: hypomyelinating leukodystrophy 6
Species: Drosophila melanogaster
Database: Alliance of Genome Resources disease annotations
Description: A hypomyelinating leukodystrophy characterized by infant or early childhood onset of delayed motor development and gait instability, followed by extrapyramidal movement disorders, progressive spastic tetraplegia, ataxia, hypomyelination, cerebellar atrophy, and atrophy or disappearance of the putamen that has material basis in heterozygous mutation in the TUBB4A gene on chromosome 19p13.
Identifier: DOID:0060798
Synonyms: H-ABC; HABC; HLD6; hypomyelinating leukodystrophy with atrophy of the basal ganglia and cerebellum; hypomyelination with atrophy of basal ganglia and cerebellum
Parent terms: is a autosomal dominant disease; is a hypomyelinating leukodystrophy
Evidence codes: IEA electronic annotation

Associated genes (1):
- betaTub56D (beta-Tubulin at 56D): implicated via orthology, IEA based on TUBB4A (Hsa), Tubb4a (Mmu)
